# Spontaneous conjunctival filtering bleb

Organism: Homo sapiens
Source: Human Phenotype Ontology gene annotations

Avascular cystic elevations of the superior conjunctiva not related to ocular surgery or trauma.

Genes with this phenotype in their diseases (1):
- ASPH (aspartate beta-hydroxylase): facial dysmorphism-lens dislocation-anterior segment abnormalities-spontaneous filtering blebs syndrome (OMIM:601552, 7/13)

Identifier: HP:0020125
Synonyms: Conjunctival avascular cysts (filtering blebs); Spontaneous filtering bleb
Parent terms: is a Abnormal conjunctiva morphology
